Transcription factor: Hoxa4 (homeobox A4)
Species: Mus musculus
Database: DoRothEA, low-confidence levels D and E
Confidence scale: A (highest, curated) to E (lowest, predicted from motifs or co-expression)

Confidence E, positive mode of regulation (70):
- Rftn2 (raftlin family member 2)
- Hspb2 (heat shock protein family B (small) member 2)
- Gucy1a1 (guanylate cyclase 1, soluble, alpha 1)
- Aspa (aspartoacylase)
- Hoxb5 (homeobox B5)
- Agfg1 (ArfGAP with FG repeats 1)
- Reep2 (receptor accessory protein 2)
- Serpinb8 (serine (or cysteine) peptidase inhibitor, clade B, member 8)
- Ptov1 (prostate tumor over expressed gene 1)
- Selenow (selenoprotein W)
- Ccnyl1 (cyclin Y-like 1)
- Fez1 (fasciculation and elongation protein zeta 1)
- Tmem35a (transmembrane protein 35A)
- Ltbp4 (latent transforming growth factor beta binding protein 4)
- Txlnb (taxilin beta)
- Mob2 (MOB kinase activator 2)
- Cc2d2a (coiled-coil and C2 domain containing 2A)
- Meox2 (mesenchyme homeobox 2)
- Tmod2 (tropomodulin 2)
- Hoxa3 (homeobox A3)
- Kcnn3 (potassium intermediate/small conductance calcium-activated channel, subfamily N, member 3)
- Cdo1 (cysteine dioxygenase 1, cytosolic)
- Hoxa5 (homeobox A5)
- Foxo6 (forkhead box O6)
- Arhgef25 (Rho guanine nucleotide exchange factor 25)
- Hoxa6 (homeobox A6)
- Hoxa2 (homeobox A2)
- Mib2 (mindbomb E3 ubiquitin protein ligase 2)
- B020011L13Rik (RIKEN cDNA B020011L13 gene)
- Ddx54 (DEAD box helicase 54)
- Hoxb3 (homeobox B3)
- Rxrg (retinoid X receptor gamma)
- Stpg1 (sperm tail PG rich repeat containing 1)
- Rarg (retinoic acid receptor, gamma)
- Psmd7 (proteasome (prosome, macropain) 26S subunit, non-ATPase, 7)
- Snrpn (small nuclear ribonucleoprotein N)
- Jam2 (junction adhesion molecule 2)
- Hoxb4 (homeobox B4)
- Zfp141 (zinc finger protein 141)
- Hoxb7 (homeobox B7)
- Gucy1b1 (guanylate cyclase 1, soluble, beta 1)
- E2f3 (E2F transcription factor 3)
- Gng11 (guanine nucleotide binding protein (G protein), gamma 11)
- Zfp719 (zinc finger protein 719)
- Fbxo17 (F-box protein 17)
- Arfgef2 (ARF guanine nucleotide exchange factor 2)
- Hoxb8 (homeobox B8)
- Sema4f (sema domain, immunoglobulin domain (Ig), TM domain, and short cytoplasmic domain)
- Cdkn2c (cyclin dependent kinase inhibitor 2C)
- Mgarp (mitochondria localized glutamic acid rich protein)
- Fam149b (family with sequence similarity 149, member B)
- Sgpp2 (sphingosine-1-phosphate phosphatase 2)
- Tie1 (tyrosine kinase with immunoglobulin-like and EGF-like domains 1)
- Skap2 (src family associated phosphoprotein 2)
- Naaladl1 (N-acetylated alpha-linked acidic dipeptidase-like 1)
- Nr2f2 (nuclear receptor subfamily 2, group F, member 2)
- Slc16a4 (solute carrier family 16 (monocarboxylic acid transporters), member 4)
- Th (tyrosine hydroxylase)
- Rras (RAS oncogene related)
- Fxyd6 (FXYD domain-containing ion transport regulator 6)
- Cmtm5 (CKLF-like MARVEL transmembrane domain containing 5)
- Hoxb2 (homeobox B2)
- Ppt2 (palmitoyl-protein thioesterase 2)
- Fen1 (flap structure specific endonuclease 1)
- Hoxd8 (homeobox D8)
- Hoxd9 (homeobox D9)
- Zfp386 (zinc finger protein 386 (Kruppel-like))
- Pgm5 (phosphoglucomutase 5)
- Slc25a44 (solute carrier family 25, member 44)
- Bzw2 (basic leucine zipper and W2 domains 2)
